Curated Gene Ontology annotations of one organism (part 7 of 10)
Evidence codes: EXP inferred from experiment; IC inferred by curator; IDA direct assay; IEP expression pattern; IGC genomic context; IGI genetic interaction; IMP mutant phenotype; IPI physical interaction; ISA sequence alignment; ISM sequence model; ISO sequence orthology; ISS sequence or structural similarity; NAS non-traceable author statement; ND no data; RCA reviewed computational analysis; TAS traceable author statement

cAMP-dependent protein kinase activity (molecular function, GO:0004691)
- pkaA: enables, IDA PMID:11156981

calcium ion binding (molecular function, GO:0005509)
- camA: enables, IDA PMID:2199442

calcium-dependent cysteine-type endopeptidase activity (molecular function, GO:0004198)
- palB: enables, ISA PMID:7499363

calcium-dependent protein serine/threonine phosphatase activity (molecular function, GO:0004723)
- cnaA: enables, ISA PMID:8070419

calcium/calmodulin-dependent protein kinase activity (molecular function, GO:0004683)
- ANIA_03065: enables, IDA PMID:10988293; enables, ISS PMID:10988293
- ANIA_08827: enables, IDA PMID:10988293; enables, ISS PMID:10988293
- cmkA: enables, IDA PMID:2835766; enables, IDA PMID:9013558; enables, IMP PMID:9013558

carbamoyl-phosphate synthase (ammonia) activity (molecular function, GO:0004087)
- pyrABCN: enables, ISS

carbamoyl-phosphate synthase (glutamine-hydrolyzing) activity (molecular function, GO:0004088)
- cpa-1 (Carbamoyl phosphate synthase arginine-specific small chain): enables, ISS
- pyrABCN: enables, ISS; enables, TAS PMID:10417650

carbon-oxygen lyase activity, acting on polysaccharides (molecular function, GO:0016837)
- rglA: enables, IDA PMID:16844780
- rglB: enables, IDA PMID:16844780

carboxylic acid transmembrane transporter activity (molecular function, GO:0046943)
- ANIA_06703: enables, IMP PMID:25708319

carboxypeptidase activity (molecular function, GO:0004180)
- cpyA (Carboxypeptidase Y homolog A): enables, IDA PMID:11440134

carnitine O-acetyltransferase activity (molecular function, GO:0004092)
- ANIA_06279: enables, IMP PMID:8472927
- ANIA_01059: enables, ISA PMID:9829933

carnitine transmembrane transporter activity (molecular function, GO:0015226)
- ANIA_05356: enables, IDA PMID:12892634

catalase activity (molecular function, GO:0004096)
- catA: enables, IMP PMID:8598056
- katG: enables, IDA PMID:11157957
- ANIA_05918 (Catalase): enables, IDA PMID:11157957

catalytic activity (molecular function, GO:0003824)
- tdiE: enables, IMP (part of terrequinone A biosynthetic process; has output terrequinone A) PMID:17704773

cellulase activity (molecular function, GO:0008810)
- LPMO9B: enables, IDA PMID:16844780
- LPMO9F (AA9 family lytic polysaccharide monooxygenase F): enables, EXP PMID:35658600
- eglA: enables, IDA PMID:16844780
- celB: enables, IDA PMID:16844780
- eglB: enables, IDA PMID:16844780

cellulose 1,4-beta-cellobiosidase activity (molecular function, GO:0016162)
- cbhC: enables, IDA PMID:16844780; enables, IDA PMID:1684480
- cbhB: enables, IDA PMID:1684480

ceramide binding (molecular function, GO:0097001)
- svf1: enables, ISS

ceramide glucosyltransferase activity (molecular function, GO:0008120)
- gcsA (Ceramide glucosyltransferase): enables, ISS

chitin deacetylase activity (molecular function, GO:0004099)
- cda: enables, IDA PMID:19760058; enables, IDA PMID:28496100

chitin synthase activity (molecular function, GO:0004100)
- csmA: enables, IMP PMID:8810520
- chsC: enables, ISS PMID:7765719
- chsB: enables, IDA PMID:9141670; enables, ISS PMID:7765508
- chsD: enables, IMP PMID:8810520; enables, ISS PMID:8709948

chorismate mutase activity (molecular function, GO:0004106)
- aroC: enables, IDA PMID:10428795; enables, IGI with UniProtKB:P32178 PMID:10428795

citrate synthase activity (molecular function, GO:0036440)
- mcsA: enables, IDA PMID:10712680; enables, IGI with AspGD:ASPL0000017362 PMID:20173036
- citA: enables, ISA PMID:9163747; enables, IMP PMID:20173036

cutinase activity (molecular function, GO:0050525)
- cut3: enables, IDA PMID:16844780
- cut2: enables, IDA PMID:16844780; enables, IDA PMID:22238011; enables, IDA PMID:28124733
- cut1 (Cutinase 1): enables, ISS

cyanide hydratase activity (molecular function, GO:0030196)
- cht: enables, EXP PMID:18587571

cyclin-dependent protein serine/threonine kinase activity (molecular function, GO:0004693)
- ANIA_08261: enables, ISS PMID:9670015
- nimX: enables, IDA PMID:7962194

cyclin-dependent protein serine/threonine kinase regulator activity (molecular function, GO:0016538)
- ANIA_05156: enables, ISS PMID:15247298

cyclopeptine synthase activity (molecular function, GO:0047671)
- asqK (Nonribosomal peptide synthetase asqK): enables, EXP PMID:25251934

cystathionine gamma-lyase activity (molecular function, GO:0004123)
- ANIA_01446: enables, IMP PMID:19685245

cystathionine gamma-synthase activity (molecular function, GO:0003962)
- ANIA_03456 (cystathionine gamma-synthase): enables, IDA PMID:1102536

cysteine synthase activity (molecular function, GO:0004124)
- cysF (Cysteine synthase 2): enables, ISS
- cysB: enables, EXP PMID:17482430

cysteine synthase activity, acting on O-succinyl-L-serine (molecular function, GO:0141223)
- cysB: enables, ISS

cysteine-S-conjugate beta-lyase activity (molecular function, GO:0047804)
- metG: enables, IDA PMID:10467009; enables, IMP PMID:10467009; enables, IMP PMID:1102536

cysteine-type deubiquitinase activity (molecular function, GO:0004843)
- creB: enables, IDA PMID:11442830

cytochrome-b5 reductase activity, acting on NAD(P)H (molecular function, GO:0004128)
- cbr1: enables, ISS

cytochrome-b5 reductase activity, acting on NADH (molecular function, GO:0090524)
- cbr1: enables, ISS

cytochrome-c oxidase activity (molecular function, GO:0004129)
- ANID_20019: contributes to, ISO PMID:6253835

cytochrome-c peroxidase activity (molecular function, GO:0004130)
- ccp1 (Cytochrome c peroxidase, mitochondrial): enables, ISS

deNEDDylase activity (molecular function, GO:0019784)
- ANIA_10456: enables, IDA PMID:23408908

deSUMOylase activity (molecular function, GO:0016929)
- ANIA_02689: enables, IMP PMID:24279728

deoxyribodipyrimidine photo-lyase activity (molecular function, GO:0003904)
- ANIA_00387: enables, IGI with EMBL:K01299 PMID:18495868

diacylglycerol-dependent serine/threonine kinase activity (molecular function, GO:0004697)
- ANIA_00106: enables, IMP PMID:17986778; enables, IMP PMID:21091509

dihydroorotase activity (molecular function, GO:0004151)
- ANIA_10131: enables, ISA PMID:10417650; enables, IMP PMID:1102932

dihydroorotate dehydrogenase (NAD+) activity (molecular function, GO:0004589)
- ANIA_05909: enables, IMP PMID:1102932

dihydroorotate dehydrogenase activity (molecular function, GO:0004152)
- ANIA_05909: enables, IMP PMID:8660469

dihydroxy-acid dehydratase activity (molecular function, GO:0004160)
- ANIA_05138: enables, ISA PMID:20081005
- ANIA_07358: enables, ISA PMID:20081005
- ANIA_06346: enables, ISA PMID:20081005

dimethylallyltranstransferase activity (molecular function, GO:0004161)
- AN1592: enables, ISS

dioxygenase activity (molecular function, GO:0051213)
- ANIA_05028: enables, IDA PMID:19878096; enables, IMP PMID:19878096
- ppoA: enables, IDA PMID:19286665

dipeptidase activity (molecular function, GO:0016805)
- pepP (Probable Xaa-Pro aminopeptidase pepP): enables, IDA PMID:11976965

dolichyl pyrophosphate Glc1Man9GlcNAc2 alpha-1,3-glucosyltransferase activity (molecular function, GO:0042283)
- alg8: enables, ISS

dolichyl pyrophosphate Glc2Man9GlcNAc2 alpha-1,2-glucosyltransferase activity (molecular function, GO:0106073)
- alg10 (Dol-P-Glc:Glc(2)Man(9)GlcNAc(2)-PP-Dol alpha-1,2-glucosyltransferase): enables, ISS

dolichyl-phosphate-mannose-protein mannosyltransferase activity (molecular function, GO:0004169)
- ANIA_05105: enables, IMP PMID:15184583; enables, ISS PMID:19666781
- ANIA_01459: enables, IMP PMID:19648468; enables, ISS PMID:19666781

double-stranded DNA binding (molecular function, GO:0003690)
- ANIA_04900 (BZIP domain-containing protein): enables, IDA PMID:17854403
- ANIA_09092: enables, ISS
- ANIA_01729: enables, IDA PMID:14871945

endo-1,4-beta-xylanase activity (molecular function, GO:0031176)
- xlnA: enables, IDA PMID:8787417; enables, IDA PMID:16844780; enables, IMP PMID:8787417
- xlnC: enables, IDA PMID:16844780

endochitinase activity (molecular function, GO:0008843)
- chiA (Endochitinase A): enables, EXP PMID:18420434

enoyl-CoA hydratase activity (molecular function, GO:0004300)
- ANIA_07111: enables, ISO PMID:15554960
- ANIA_05916: enables, ISA PMID:15554960

enoyl-[acyl-carrier-protein] reductase (NADH) activity (molecular function, GO:0004318)
- stcK: enables, ISS
- atnM: enables, ISS
- pkiC: enables, ISS

enterobactin transmembrane transporter activity (molecular function, GO:0042931)
- mirA: enables, IDA PMID:12487628; enables, IMP PMID:12487628

enterochelin esterase activity (molecular function, GO:0008849)
- estA (Siderophore enterobactin esterase): enables, EXP PMID:30070018

epoxide hydrolase activity (molecular function, GO:0004301)
- AN5812: enables, ISS

fatty acid peroxidase activity (molecular function, GO:0047888)
- ppoA: enables, IDA PMID:19286665

fatty acid synthase activity (molecular function, GO:0004312)
- ANIA_09408: enables, ISA PMID:8962148
- ANIA_09407: enables, ISA PMID:8962148; enables, IMP PMID:8962148

fatty-acyl-CoA synthase activity (molecular function, GO:0004321)
- pkiB: enables, ISS
- stcJ: enables, ISS
- stcK: enables, ISS
- atnM: enables, ISS
- pkiC: enables, ISS
- atnF: enables, ISS

ferric-chelate reductase activity (molecular function, GO:0000293)
- ANIA_07662: enables, ISA PMID:12406779

ferrous iron binding (molecular function, GO:0008198)
- dph3: enables, ISS

feruloyl esterase activity (molecular function, GO:0030600)
- faeB (Probable feruloyl esterase B): enables, IDA PMID:17043824; enables, ISS
- faeC: enables, IDA PMID:16844780; enables, IDA PMID:22770893

flavin adenine dinucleotide binding (molecular function, GO:0050660)
- hxA: enables, ISS
- ANIA_00932: enables, IDA PMID:19171936

fructokinase activity (molecular function, GO:0008865)
- hxkA (Hexokinase): enables, ISS

fumarylacetoacetase activity (molecular function, GO:0004334)
- fahA: enables, IMP PMID:7568087

gamma-tubulin binding (molecular function, GO:0043015)
- ANIA_02176 (Spindle pole body component): enables, IDA PMID:19861490
- ANIA_01005 (Spindle pole body component): enables, IDA PMID:19861490
- ANIA_05873 (Spindle pole body component): enables, IDA PMID:19861490
- ANIA_08120 (Spindle pole body component): enables, IDA PMID:19861490

geranylgeranyl diphosphate synthase activity (molecular function, GO:0004311)
- AN1592: enables, ISS

glucan endo-1,3-alpha-glucosidase activity (molecular function, GO:0051118)
- ANIA_07349: enables, IDA PMID:16844780

glucan endo-1,3-beta-D-glucosidase activity (molecular function, GO:0042973)
- btgC: enables, IDA PMID:16844780

glucan endo-1,6-beta-glucosidase activity (molecular function, GO:0046557)
- ANIA_03774: enables, IDA PMID:16844780
- exgB: enables, IDA PMID:16844780

glucan exo-1,3-beta-glucosidase activity (molecular function, GO:0004338)
- exgD: enables, IDA PMID:16844780; enables, RCA PMID:19585695; enables, ISS
- exgB: enables, RCA PMID:19585695
- exgA (Probable glucan 1,3-beta-glucosidase A): enables, ISS
- ANIA_04825: enables, RCA PMID:19585695
- ANIA_08480: enables, RCA PMID:19585695
- ANIA_00779: enables, RCA PMID:19585695

glucokinase activity (molecular function, GO:0004340)
- hxkA: enables, ISS

glucose-6-phosphate dehydrogenase activity (molecular function, GO:0004345)
- gsdA (Glucose-6-phosphate 1-dehydrogenase): enables, IDA PMID:8277259; enables, ISS

glucosidase activity (molecular function, GO:0015926)
- agdC: enables, IDA PMID:16844780

glutamate synthase (NADH) activity (molecular function, GO:0016040)
- ANIA_05134 (Glutamate synthase [NADH]): enables, ISA PMID:9933358; enables, IMP PMID:9933358

glutaminase activity (molecular function, GO:0004359)
- cpa-1: enables, ISS
- pyrABCN: enables, ISS

glutamine synthetase activity (molecular function, GO:0004356)
- fluG: NOT enables, IMP PMID:7926755

glutathione peroxidase activity (molecular function, GO:0004602)
- ANIA_06024: enables, IDA PMID:19171936

glutathione transferase activity (molecular function, GO:0004364)
- ANIA_00932: enables, IDA PMID:19171936
- ANIA_06024: enables, IDA PMID:19171936

glyceraldehyde-3-phosphate dehydrogenase (NAD+) (phosphorylating) activity (molecular function, GO:0004365)
- gpdA: enables, ISA PMID:3066699; enables, IMP PMID:3066699

glycerol kinase activity (molecular function, GO:0004370)
- ANIA_05589: enables, IMP PMID:2033381

glycerol-3-phosphate dehydrogenase [NAD(P)+] activity (molecular function, GO:0047952)
- ANIA_00351 (Glycerol-3-phosphate dehydrogenase [NAD(+)]): enables, IGI with SGD:S000002180 PMID:11123696; enables, IMP PMID:11123696

glycosyltransferase activity (molecular function, GO:0016757)
- ANIA_08953: enables, IDA PMID:11872475
- aglC: enables, IDA PMID:20681989

glycylpeptide N-tetradecanoyltransferase activity (molecular function, GO:0004379)
- swoF: enables, IMP PMID:12455958

guanyl nucleotide binding (molecular function, GO:0019001)
- fadA: enables, IMP PMID:8895563

guanyl-nucleotide exchange factor activity (molecular function, GO:0005085)
- ANIA_11500: contributes to, IC PMID:25831508
- ANIA_10826: contributes to, IC PMID:25831508
- ANIA_01038: contributes to, IC PMID:25831508
- ANIA_06533: contributes to, IC PMID:25831508
- ANIA_09086: contributes to, IC PMID:25831508
- ANIA_01661: enables, ISA PMID:23002107
- ANIA_08828: contributes to, IC PMID:25831508

hexokinase activity (molecular function, GO:0004396)
- hxkA: enables, ISS
- ANIA_02180: NOT enables, IMP PMID:11102357; NOT enables, IMP PMID:17226029
- ANIA_04255: NOT enables, IMP PMID:17226029

high-affinity D-glucose:proton symporter activity (molecular function, GO:0005358)
- ANIA_08737 (Major facilitator superfamily (MFS) profile domain-containing protein): enables, IDA PMID:24751997; enables, IMP PMID:24751997
- ANIA_06669: enables, IDA PMID:24751997; enables, IMP PMID:24751997

high-affinity secondary active nitrite transmembrane transporter activity (molecular function, GO:0015513)
- ANIA_00399: enables, IMP PMID:18024100
- ANIA_08647: enables, IGI with AspGD:ASPL0000056693, AspGD:ASPL0000060467 PMID:18024100; enables, IMP PMID:18024100
- crnA: enables, IMP PMID:18024100

histidine phosphotransfer kinase activity (molecular function, GO:0009927)
- ypdA: enables, IDA PMID:17928704

histone H3K36 demethylase activity (molecular function, GO:0051864)
- ANIA_01060: enables, IMP PMID:25712266

histone H3K4 methyltransferase activity (molecular function, GO:0042800)
- cclA: contributes to, IMP PMID:19448638

histone H3K4 trimethyltransferase activity (molecular function, GO:0140999)
- set1: enables, ISS

histone H3S10 kinase activity (molecular function, GO:0035175)
- nimA: enables, IDA PMID:10975520

histone H4K12 acetyltransferase activity (molecular function, GO:0043997)
- esa1: enables, IMP PMID:22882998

histone H4K16 deacetylase activity, NAD-dependent (molecular function, GO:0046970)
- AN10449 (NAD-dependent protein deacetylase hst1): enables, IMP PMID:22801369

histone H4R3 methyltransferase activity (molecular function, GO:0044020)
- ANIA_00134 (Protein arginine N-methyltransferase): enables, IDA PMID:15311944
- ANIA_10526 (Uncharacterized protein): enables, IDA PMID:15311944
- ANIA_03096 (type I protein arginine methyltransferase): enables, IDA PMID:15311944

histone acetyltransferase activity (molecular function, GO:0004402)
- esa1: enables, ISS

histone deacetylase activity (molecular function, GO:0004407)
- ANIA_04493 (histone deacetylase): enables, IDA PMID:12853613; enables, ISA PMID:11004483; enables, IMP PMID:19940017
- ANIA_08042: enables, IDA PMID:12853613; enables, IDA PMID:16215180; enables, IMP PMID:16215180

holo-[acyl-carrier-protein] synthase activity (molecular function, GO:0008897)
- npgA (4'-phosphopantetheinyl transferase NpgA): enables, EXP PMID:25557478; enables, EXP PMID:18805498; enables, EXP PMID:12127488

homoaconitate hydratase activity (molecular function, GO:0004409)
- lys4 (Homoaconitase, mitochondrial): enables, EXP PMID:9268014

homogentisate 1,2-dioxygenase activity (molecular function, GO:0004411)
- hmgA: enables, IDA PMID:7673153; enables, IMP PMID:7673153

homoserine O-acetyltransferase activity (molecular function, GO:0004414)
- metE: enables, ISS

homoserine dehydrogenase activity (molecular function, GO:0004412)
- AN2882: enables, ISS

hydrolase activity (molecular function, GO:0016787)
- ANIA_01202: enables, IMP PMID:22801369

hydrolase activity, acting on ester bonds (molecular function, GO:0016788)
- ANIA_01547: enables, IDA PMID:18331473

hydrolase activity, hydrolyzing O-glycosyl compounds (molecular function, GO:0004553)
- ANIA_05808: enables, IMP PMID:22532664
- ANIA_03369: enables, IMP PMID:22532664
- agdD: enables, IDA PMID:16844780
- aguA: enables, IDA PMID:16844780

hydroquinone:oxygen oxidoreductase activity (molecular function, GO:0052716)
- wA: enables, IMP PMID:7050088
- ANIA_05397 (laccase): enables, IDA PMID:16820501; enables, ISS PMID:16820501
- ANIA_00901 (Uncharacterized protein): enables, IDA PMID:11377869; enables, ISS PMID:11377869
- ANIA_06830 (Uncharacterized protein): enables, ISS PMID:16820501
- yA: enables, IDA PMID:7000747; enables, IDA PMID:4624671; enables, IMP PMID:4624671
- ANIA_09170 (Uncharacterized protein): enables, IDA PMID:16820501; enables, ISS PMID:16820501
- ANIA_00878 (Uncharacterized protein): enables, IDA PMID:16820501; enables, ISS PMID:16820501

identical protein binding (molecular function, GO:0042802)
- vosA: enables, IPI with UniProtKB:Q5BBX1 PMID:24391470

imidazoleglycerol-phosphate dehydratase activity (molecular function, GO:0004424)
- ANIA_06536: enables, IGI with SGD:S000005728 PMID:11270573; enables, IMP PMID:11270573

inositol hexakisphosphate 3-phosphatase activity (molecular function, GO:0016158)
- phyA (Phytase A): enables, EXP PMID:9349716; enables, EXP PMID:9925555

inositol phosphoceramide synthase activity (molecular function, GO:0045140)
- ANIA_04991: enables, ISA PMID:10102364; enables, IMP PMID:10102364

iron chaperone activity (molecular function, GO:0034986)
- dph3: enables, ISS

iron-sulfur cluster binding (molecular function, GO:0051536)
- nar1: enables, ISS

isocitrate lyase activity (molecular function, GO:0004451)
- acuD: enables, ISO PMID:1531185; enables, ISS

isopenicillin-N N-acyltransferase activity (molecular function, GO:0050640)
- penDE: enables, IMP PMID:8544821; enables, EXP PMID:2120195; enables, EXP PMID:2110531

isopenicillin-N synthase activity (molecular function, GO:0016216)
- ipnA: enables, IDA PMID:11094156; enables, IDA PMID:3319778; enables, EXP PMID:11755401

ketol-acid reductoisomerase activity (molecular function, GO:0004455)
- ANIA_02526: enables, ISA PMID:20081005

licheninase activity (molecular function, GO:0042972)
- xgeA: enables, IDA PMID:16844780

linoleate 8R-lipoxygenase activity (molecular function, GO:0052878)
- ppoA: enables, IDA PMID:24695832

lysozyme activity (molecular function, GO:0003796)
- ANIA_06470: enables, IDA PMID:16844780

mRNA binding (molecular function, GO:0003729)
- ANIA_09090: enables, IDA PMID:23841692; enables, ISS PMID:17719249

mRNA dihydrouridine synthase activity (molecular function, GO:0106414)
- dus3 (tRNA-dihydrouridine(47) synthase [NAD(P)(+)]): enables, ISS

magnesium ion binding (molecular function, GO:0000287)
- cdc123: enables, ISS

malate synthase activity (molecular function, GO:0004474)
- acuE: enables, IMP PMID:3622

maleylacetoacetate isomerase activity (molecular function, GO:0016034)
- maiA: enables, IMP PMID:9417084; enables, IDA PMID:9417084

mannan endo-1,4-beta-mannosidase activity (molecular function, GO:0016985)
- manC: enables, IDA PMID:16844780; enables, IDA PMID:21867780
- manB: enables, IDA PMID:16844780
- manA: enables, IDA PMID:16844780

mannose transmembrane transporter activity (molecular function, GO:0015578)
- ANIA_05860: enables, IDA PMID:16418173

mannosyl-oligosaccharide 1,2-alpha-mannosidase activity (molecular function, GO:0004571)
- mns1B (Mannosyl-oligosaccharide alpha-1,2-mannosidase 1B): enables, ISS

mating pheromone activity (molecular function, GO:0000772)
- ppgA: enables, ISA PMID:12949156

mating-type factor pheromone receptor activity (molecular function, GO:0004932)
- preA: enables, ISO PMID:12949156

metallocarboxypeptidase activity (molecular function, GO:0004181)
- ecm14 (Inactive metallocarboxypeptidase ecm14): NOT enables, ISS

metalloendopeptidase activity (molecular function, GO:0004222)
- rri1: enables, TAS PMID:21062371

methionine synthase activity (molecular function, GO:0008705)
- ANIA_04443: enables, IMP PMID:12954077

methylcrotonoyl-CoA carboxylase activity (molecular function, GO:0004485)
- ANIA_04690: enables, IDA PMID:14612443
- ANIA_04687: enables, IMP PMID:14612443
- ANIA_05273: enables, IMP PMID:15181004

methylenetetrahydrofolate reductase [NAD(P)H] activity (molecular function, GO:0004489)
- ANIA_08215: enables, IMP PMID:17257865
- ANIA_05883: enables, IMP PMID:17257865

methylglutaconyl-CoA hydratase activity (molecular function, GO:0004490)
- ANIA_05273: enables, IMP PMID:15181004

methylisocitrate lyase activity (molecular function, GO:0046421)
- acuD: enables, ISS

methyltransferase activity (molecular function, GO:0008168)
- laeA: enables, IDA PMID:23532849; enables, IMP PMID:16968230

microtubule binding (molecular function, GO:0008017)
- nudF: enables, IDA PMID:11369237
- nudA: enables, IDA PMID:11369237; enables, IMP PMID:20876661
- bimC: enables, IDA PMID:14530265
- nuf2 (Probable kinetochore protein nuf2): enables, ISS
- ndc80: enables, ISS

microtubule motor activity (molecular function, GO:0003777)
- bimC: enables, IDA PMID:14530265
- uncA: enables, ISM PMID:19037104

microtubule plus-end binding (molecular function, GO:0051010)
- nudI: enables, IDA PMID:11972777
- alpA: enables, IDA PMID:17237365
- kipA: enables, IDA PMID:21785949

minus-end-directed microtubule motor activity (molecular function, GO:0008569)
- klpA: enables, IDA PMID:11598200
- nudA: enables, IMP PMID:19037104

molecular adaptor activity (molecular function, GO:0060090)
- bimC: enables, EXP PMID:14530265

molybdenum ion binding (molecular function, GO:0030151)
- niaD: enables, ISS

molybdopterin cofactor binding (molecular function, GO:0043546)
- hxA: enables, ISS

molybdopterin synthase activity (molecular function, GO:0030366)
- cnxH: contributes to, ISS
- cnxG: contributes to, ISS

monoatomic anion channel activity (molecular function, GO:0005253)
- ANIA_02251: enables, IDA PMID:21596151
- ANIA_06909 (Uncharacterized protein): enables, ISA PMID:21596151

monoatomic anion transmembrane transporter activity (molecular function, GO:0008509)
- ANIA_02251: enables, IDA PMID:21596151

monooxygenase activity (molecular function, GO:0004497)
- stcW: enables, IMP PMID:8643646

nitrate reductase (NADPH) activity (molecular function, GO:0050464)
- ANIA_00947: contributes to, IMP PMID:796678
- ANIA_03778: contributes to, IMP PMID:796678
- cnxH: contributes to, IMP PMID:796678
- cnxG: contributes to, IMP PMID:796678
- niaD: enables, IDA PMID:17826; enables, IMP PMID:6817753; enables, IMP PMID:5796514

nitrate transmembrane transporter activity (molecular function, GO:0015112)
- ANIA_00399: enables, IMP PMID:18024100; enables, IMP PMID:11707396
- crnA: enables, IDA PMID:11707396; enables, IMP PMID:18024100; enables, IMP PMID:15545642

nitrilase activity (molecular function, GO:0000257)
- cht: enables, IDA PMID:18587571

non-ribosomal peptide synthetase activity (molecular function, GO:1904091)
- tdiA: enables, IDA (part of terrequinone A biosynthetic process; has input 3-(indol-3-yl)pyruvate) PMID:17704773

norsolorinate anthrone synthase activity (molecular function, GO:0102973)
- stcA: enables, ISS

norsolorinic acid ketoreductase activity (molecular function, GO:0140393)
- stcE (Norsolorinic acid ketoreductase stcE): enables, ISS

nucleoside transmembrane transporter activity (molecular function, GO:0005337)
- ANIA_05493: enables, IMP PMID:19460095

oligoxyloglucan reducing-end-specific cellobiohydrolase activity (molecular function, GO:0033945)
- xgcA: enables, IDA PMID:16214120; enables, IDA PMID:16844780

ornithine N5-monooxygenase activity (molecular function, GO:0031172)
- sidA: enables, ISS

orotate phosphoribosyltransferase activity (molecular function, GO:0004588)
- ANIA_05884: enables, ISA PMID:10417650; enables, IMP PMID:1102932

orotidine-5'-phosphate decarboxylase activity (molecular function, GO:0004590)
- pyrG: enables, IMP PMID:3328733; enables, IMP PMID:1102932; enables, IMP PMID:23633078

oxidoreductase activity (molecular function, GO:0016491)
- tdiC: enables, IMP (part of terrequinone A biosynthetic process) PMID:17704773

palmitoyl-(protein) hydrolase activity (molecular function, GO:0008474)
- AN8748 (Acyl-protein thioesterase 1): enables, ISS

pantothenate kinase activity (molecular function, GO:0004594)
- ANIA_09446 (Pantothenate kinase): enables, IMP PMID:9890959

pectate lyase activity (molecular function, GO:0030570)
- plyH: enables, IDA PMID:16844780
- plyA: enables, IDA PMID:16844780
- plyE: enables, IDA PMID:16844780
- PEL9: enables, IDA PMID:35802235
- plyB: enables, IDA PMID:2535502; enables, IDA PMID:16844780

pectin lyase activity (molecular function, GO:0047490)
- pelC: enables, ISS
- pelA: enables, IDA PMID:16844780
- pelB: enables, IDA PMID:16844780
- pelF: enables, ISS
- pelD: enables, ISS

pectinesterase activity (molecular function, GO:0030599)
- pmeA: enables, IDA PMID:16844780

peptidase activity (molecular function, GO:0008233)
- alp1 (Alkaline protease 1): enables, IMP PMID:10882536

peptide 2-hydroxyisobutyryltransferase activity (molecular function, GO:0106226)
- esa1: enables, ISS

peptide crotonyltransferase activity (molecular function, GO:0140064)
- esa1: enables, ISS

peptidyl-prolyl cis-trans isomerase activity (molecular function, GO:0003755)
- fpr4 (FK506-binding protein 4): enables, ISS

peroxidase activity (molecular function, GO:0004601)
- ANIA_05028: enables, IDA PMID:19878096; enables, IMP PMID:19878096

peroxisome signal sequence receptor activity (molecular function, GO:0000268)
- ANIA_00880: enables, IMP PMID:18245820
- ANIA_04899: enables, ISO PMID:16978390
- ANIA_10215: enables, IMP PMID:18245820

phosphoadenylyl-sulfate reductase (thioredoxin) activity (molecular function, GO:0004604)
- sA: enables, ISA PMID:7770049; enables, IMP PMID:5671427

phosphoglucomutase activity (molecular function, GO:0004614)
- pgmB (Phosphoglucomutase): enables, IDA PMID:10660061; enables, IMP PMID:10660061; enables, ISS

phosphoglycerate kinase activity (molecular function, GO:0004618)
- pgkA (Phosphoglycerate kinase): enables, IMP PMID:8431952; enables, ISS

phosphorelay response regulator activity (molecular function, GO:0000156)
- srrA: enables, ISA PMID:17630329
- tcsA: enables, ISA PMID:10905426; enables, NAS PMID:10905426
- tcsB: enables, IGI with SGD:S000001409 PMID:12406718; enables, ISS PMID:12406718; enables, IGI with UniProtKB:P39928 PMID:12406718

phosphorelay sensor kinase activity (molecular function, GO:0000155)
- ypdA: enables, IGI with SGD:S000002394 PMID:15882418
- tcsB: enables, IGI with UniProtKB:P39928 PMID:12406718

plus-end-directed microtubule motor activity (molecular function, GO:0008574)
- kipB: enables, IDA PMID:15189985
- kipA: enables, IMP PMID:15563609

poly(A) binding (molecular function, GO:0008143)
- pab1 (Polyadenylate-binding protein, cytoplasmic and nuclear): enables, ISS PMID:8978035

polygalacturonase activity (molecular function, GO:0004650)
- pgaX-2: enables, IDA PMID:16844780
- pgaD: enables, ISS
- pgaB: enables, IDA PMID:16844780
- pgaX-1: enables, IDA PMID:16844780; enables, ISS
- AN8327: enables, IDA PMID:16844780; enables, ISS
- pgxB: enables, ISS

polynucleotide 5'-hydroxyl-kinase activity (molecular function, GO:0051731)
- grc3: enables, ISS

pre-mRNA binding (molecular function, GO:0036002)
- cwc2: enables, ISS

prenyltransferase activity (molecular function, GO:0004659)
- tdiB: enables, IDA PMID:18029206
- xptA: enables, IMP PMID:21351751

prephenate dehydratase activity (molecular function, GO:0004664)
- ANIA_11135: enables, IMP PMID:16020782

primary methylamine oxidase activity (molecular function, GO:0008131)
- ANIA_06092 (Amine oxidase): enables, IDA PMID:21604787

protein binding (molecular function, GO:0005515)
- nudE: enables, IPI with UniProtKB:Q00664 PMID:10931877
- rri1: enables, IPI with UniProtKB:Q5BB47 PMID:17470786
- nudF: enables, IPI with UniProtKB:O74689 PMID:10931877
- ANIA_03745: enables, IPI with AspGD:ASPL0000042180 PMID:25855814
- velB: enables, IPI with UniProtKB:Q5BBX1 PMID:24391470
- areA: enables, IPI with UniProtKB:Q5AU62 PMID:15537757
- apyA: enables, IPI with UniProtKB:Q5BDP1 PMID:15255903
- nmrA: enables, IPI with UniProtKB:P17429 PMID:10471703; enables, IPI with UniProtKB:P17429 PMID:15537757
- creC: enables, IPI with UniProtKB:Q96V54 PMID:11918805
- aroC: enables, IPI with UniProtKB:G5EB37 PMID:10428795
- vosA: enables, IPI with UniProtKB:C8VTS4 PMID:24391470
- hulA: enables, IPI with UniProtKB:Q6SIF1 PMID:15255903; enables, IPI with UniProtKB:Q6SCL4 PMID:15255903
- ANIA_05529: enables, IPI with AspGD:ASPL0000055325 PMID:18832040
- creD: enables, IPI with UniProtKB:Q5BDP1 PMID:15255903
- creB: enables, IPI with UniProtKB:Q9P4R5 PMID:11918805
- csnF: enables, IPI with UniProtKB:Q5BBF1 PMID:17470786
- ANIA_10200: enables, IPI with AspGD:ASPL0000010989 PMID:25855814
- mpkB: enables, IPI with UniProtKB:P32917 PMID:23953117

Organism: Aspergillus nidulans FGSC A4
